Organism: Homo sapiens
Source: Rat Genome Database disease ontology annotations
Evidence codes: IAGP association of genotype and phenotype

Genes annotated directly (1):
- NDUFS1 (NADH:ubiquinone oxidoreductase core subunit S1): IAGP from ClinVar; IAGP from OMIM; IAGP from ClinVar PMID:11349233; 7 more

Disease: nuclear type mitochondrial complex I deficiency 5
A nuclear type mitochondrial complex I deficiency that has material basis in homozygous or compound heterozygous mutation in the NDUFS1 gene on chromosome 2q33.3.
Identifier: DOID:0112068
Synonyms: MC1DN5; NDUFS1-related condition
Parent terms: is a autosomal recessive disease; is a nuclear type mitochondrial complex I deficiency
